# Ebstein's anomaly

Organism: Homo sapiens
Source: Enrichr library Rare Diseases GeneRIF ARCHS4 Predictions
Set type: genes associated with a disease
Resource: https://www.ncbi.nlm.nih.gov/gene/about-generif

Genes (200):
AC013461.1, ACO2, ACTN2, ADCY5, ADCY6, ADPRHL1, ALPK2, ALPK3, ANKRD1, ANKRD2, APOBEC2, ASB10, ASB2, ATP2A2, BMP10, C10orf71, CACNA1C, CAND2, CASQ2, CHRM2, CKM, CKMT2, CLIC4, CLIC5, CMYA5,
CNN1, COL18A1, CORO6, COX6A2, CPT1B, CSDC2, CSRP3, CTNNA3, DAG1, DAPK3, DCAF6, DES, ENO3, FABP3, FBXO40, FHL2, FHOD3, FILIP1, FITM1, FLNC, FYCO1, GATA4, GATA6, GJA3, GOT1,
GPC1, GPD1L, GYS1, HAND2, HCN4, HHATL, HRC, HSPB3, HSPB6, HSPB7, HSPB8, INPP5A, ITGA7, ITGB1BP2, JPH2, KANK2, KIF13A, KIF1C, KLHL31, KLHL38, LAMA2, LAMB2, LAMC1, LDB3, LIMS2,
LMOD2, LRRC10, LRRC14B, LRRC39, MAP4, MB, MFN2, MLIP, MMP15, MYBPC3, MYH6, MYH7, MYH7B, MYL3, MYL4, MYL7, MYL9, MYO18A, MYO18B, MYOCD, MYOM1, MYOM2, MYOM3, MYOZ2, MYPN,
MYZAP, NEBL, NEK7, NEXN, NFE2L1, NKX2-5, NMRK2, NPPA, NPY6RP, NRAP, OBSCN, OGDH, PACSIN3, PALLD, PALM2AKAP2, PDE4DIP, PDLIM3, PDLIM5, PEBP4, PERM1, PGAM2, PGM1, PGM5, PKP2, PLN,
PLPP7, POPDC1, POPDC2, PPP1R12B, PPP1R3A, PPP1R3C, PRKACA, PROB1, PRSS42P, PRSS44P, PRSS45P, PTP4A3, RBM24, RHOQ, RP11-415I12.2, RPL3L, RPL7P3, RRAD, RYR2, S100A1, SAMD4A, SCN5A, SGCA, SGCG, SH3BGR,
SH3RF2, SLC12A4, SLC25A4, SLC27A6, SLC41A1, SLC4A3, SMCO1, SMPX, SMTN, SMTNL2, SMYD1, SNTA1, SORBS1, SORBS2, SPEG, SPHKAP, SRL, STYXL2, SVIL, SYNM, SYNPO, SYNPO2L, TAGLN, TBX20, TBX5,
TCAP, TEAD1, TECRL, TNNC1, TNNI1, TNNI3, TNNI3K, TNNT2, TNS1, TOM1L2, TPM1, TPM2, TRDN, TRIM54, TRIM63, TSPAN9, TTN, TXLNB, UNC45B, USP13, VCL, XIRP1, XIRP2, YBX3, ZBTB47
